Organism: Homo sapiens
Source: Alliance of Genome Resources disease annotations
Evidence codes: IAGP association of genotype and phenotype; IEA electronic annotation; IEP expression pattern; IMP mutant phenotype

Associated genes (16):
- BAP1 (BRCA1 associated deubiquitinase 1): implicated, IAGP | marker, IEP PMID:25147369
- BRCA2 (BRCA2 DNA repair associated): implicated, IAGP PMID:22187320
- CRP (C-reactive protein): marker, IEP PMID:23057648
- EIF1AX (eukaryotic translation initiation factor 1A X-linked): implicated via orthology, IEA based on TIF11 (Sce)
- EIF1AY (eukaryotic translation initiation factor 1A Y-linked): implicated via orthology, IEA based on TIF11 (Sce)
- GRM1 (glutamate metabotropic receptor 1): implicated via orthology, IEA based on Grm1 (Mmu)
- HLA-B (major histocompatibility complex, class I, B): marker, IEP PMID:9286277
- IGF1 (insulin like growth factor 1): marker, IEP PMID:23197685
- KDM5B (lysine demethylase 5B): marker, IEP PMID:22669717
- KDR (kinase insert domain receptor): marker, IEP PMID:21984395
- MBD4 (methyl-CpG binding domain 4, DNA glycosylase): implicated, IAGP
- MCAM: marker, IEP PMID:19958117
- PRAME (PRAME nuclear receptor transcriptional regulator): marker, IEP PMID:27486988
- SERPINE1 (serpin family E member 1): implicated, IMP PMID:9326241
- TP53 (tumor protein p53): implicated via orthology, IEA based on tp53 (Dre)
- VEGFA (vascular endothelial growth factor A): marker, IEP PMID:11914216

Disease: uveal melanoma
A uveal cancer that has material basis in uvea pigment cells.
Identifier: DOID:6039
Synonyms: melanoma of uvea
Parent terms: is a melanoma; is a uveal cancer
